metal resistance: decreased (lithium(1+))
Nakaseomyces glabratus CBS 138, Candida Genome Database phenotype annotations

Parent terms: is a metal resistance: decreased

Genes whose perturbation gives this phenotype (1):
- TRK1 (Trk1p): null, haploid, classical genetics PMID:27058598
